GO term: CHRAC
Species: Candida albicans SC5314
Database: Gene Ontology annotations
Description: An ISWI complex that contains an ATPase subunit of the ISWI family (SNF2H in mammals, Isw2 in S. cerevisiae), an ACF1 homolog, and additional small histone fold subunits (generally two of these, but Xenopus has only one and some additional non-conserved subunits). CHRAC plays roles in the regulation of RNA polymerase II transcription and in DNA replication and repair.
Identifier: GO:0008623
Synonyms: chromatin accessibility complex
Parent terms: is a ISWI-type complex
Aspect: cellular component
Evidence codes: IBA biological aspect of ancestor

Genes annotated directly (2):
- DPB4 (DNA polymerase epsilon noncatalytic subunit): part of, IBA
- HFL1 (DNA polymerase epsilon noncatalytic subunit): part of, IBA
